# negative regulation of sterol import

Organism: Saccharomyces cerevisiae S288C
Source: Gene Ontology annotations
Aspect: biological process
Evidence codes: IEA electronic annotation; IMP mutant phenotype

Any process that stops, prevents or reduces the frequency, rate or extent of sterol import.

Genes annotated directly (3):
- SKM1 (putative serine/threonine protein kinase SKM1): involved in, IMP PMID:19793923; IEA
- STE20 (mitogen-activated protein kinase kinase kinase kinase STE20): involved in, IMP PMID:19793923
- CLA4 (serine/threonine protein kinase CLA4): involved in, IMP PMID:19793923; IEA

Identifier: GO:2000910
Synonyms: negative regulation of sterol influx; negative regulation of sterol uptake
Parent terms: is a negative regulation of sterol transport; is a regulation of sterol import
Regulates: negatively regulates sterol import
